hsa-miR-4649-5p
Homo sapiens, Harmonizome dataset TargetScan Predicted Conserved microRNA Targets

Link: http://www.targetscan.org/cgi-bin/targetscan/vert_70/targetscan.cgi?mirg=hsa-miR-4649-5p
Set type: microRNA
Association: target gene-microRNA associations predicted using conserved miRNA seed sequences
Measurement: association by computational motif search

Genes (14):
MAP2K4, ENG, GADD45G, MEX3C, KDM6B, RALGPS1, ZDHHC5, ATF7, WNT1, LFNG, CSMD2, ZNF385A, PPFIA3, MELTF
